Organism: Homo sapiens
Source: GeneSigDB
Tissue: Breast
Study organism: Human
Platform: Clontech_Atlas_13K
Source paper: PMID 15586368, Table11

Genes (24):
ADRA2A CAPG CAV1 CCDC3 CRYAB DPT ECHDC2 EFEMP1 ELF3 FABP5 IFI30 IGFBP4 ILK ITIH5 OGA PIGR PTPN6 RAB5C RAPH1 S100A9 SFRP1 TIMM13 WFDC2 YWHAZ

Signature: Ovarian_Dahl05_29genes
Table 1. Differentially expressed genes in breast and ovarian cancers analysed by cancer profiling array *Novel gene. ndi = not differentially expressed.
